Organism: Caenorhabditis elegans
Source: WormBase anatomy annotations

Genes expressed here (35):
- arl-13 (ADP-ribosylation factor-like protein 13B): WBPaper00024444
- arl-6 (ADP-ribosylation factor-like protein 6): WBPaper00024444
- bas-1 (Aromatic-L-amino-acid decarboxylase): uncertain, WBPaper00024422
- bbs-5 (BBSome complex member bbs-5): WBPaper00013451
- ceh-13 (Homeobox protein ceh-13): WBPaper00005911
- che-13 (Intraflagellar transport protein che-13): WBPaper00005786
- che-2 (WD_REPEATS_REGION domain-containing protein): WBPaper00003761
- chn-1 (E3 ubiquitin-protein ligase CHIP): uncertain, WBPaper00006537
- cho-1 (High-affinity choline transporter 1): WBPaper00049020
- dmd-3 (Doublesex- and mab-3-related transcription factor dmd-3): WBPaper00031953
- eat-20 (Abnormal pharyngeal pumping eat-20): WBPaper00003907
- eff-1 (Protein kinase domain-containing protein): uncertain, WBPaper00005122
- egl-2 (Potassium voltage-gated channel protein eag): uncertain, WBPaper00003771
- flp-12 (FMRF-Like Peptide): uncertain, WBPaper00024197
- flp-17 (FMRF-Like Peptide): uncertain, WBPaper00024197
- flp-5 (GAKFIRF-amide): uncertain, WBPaper00024197
- hsp-43 (SHSP domain-containing protein): uncertain, WBPaper00004387
- ida-1 (Receptor-type tyrosine-protein phosphatase-like ida-1): WBPaper00004433
- ins-2 (putative insulin-like peptide beta-type 2): WBPaper00004623
- ldb-1 (LIM domain-binding protein 1;LIM interaction domain-containing protein): WBPaper00004360
- lov-1 (Location of vulva defective 1): WBPaper00003680
- mab-20 (Semaphorin-2A): WBPaper00003939
- mab-21 (Protein male abnormal 21): WBPaper00004801
- mab-23 (DM domain-containing protein mab-23): WBPaper00005463
- mab-3 (Protein male abnormal 3): WBPaper00004324
- mec-6 (Mechanosensory abnormality protein 6): WBPaper00005591
- nhr-22 (Nuclear hormone receptor family member nhr-22): uncertain, WBPaper00006194
- osm-5 (Intraflagellar transport protein 88 homolog): WBPaper00004603
- pkd-2 (Polycystin-2): WBPaper00003680; WBPaper00004854; WBPaper00031505
- rcan-1 (Calcipressin-like protein): uncertain, WBPaper00005829
- sop-3 (Mediator complex subunit 1;Mediator of RNA polymerase II transcription subunit 1.1): WBPaper00004616
- unc-103 (Cyclic nucleotide-binding domain-containing protein;Potassium voltage-gated channel unc-103): uncertain, WBPaper00027020
- unc-130 (Forkhead box protein unc-130): WBPaper00004380
- unc-17 (Vesicular acetylcholine transporter unc-17): WBPaper00049020
- unc-18 (Acetylcholine regulator unc-18): uncertain, WBPaper00028400

Genes expressed here: WBPaper00024175 (4):
bbs-1, bbs-2, bbs-8, osm-12

Genes expressed here: uncertain, WBPaper00013489 (13):
- AH6.3 (uncharacterized protein)
- aptf-4 (Transcription factor aptf-4)
- ceh-48 (One cut domain family member)
- ces-2 (Transcription factor ces-2)
- cwp-1 (uncharacterized protein)
- cwp-2 (uncharacterized protein)
- cwp-3 (Coexpressed With Polycystins)
- cwp-4 (Coexpressed With Polycystins)
- egl-46 (Transcription factor egl-46)
- hlh-10 (Helix-loop-helix protein 10)
- srw-140 (G-protein coupled receptors family 1 profile domain-containing protein)
- tbb-4 (Tubulin beta-4 chain)
- twk-9 (Potassium channel domain-containing protein;TWiK family of potassium channels protein 9)

Structure: R1AR
Post-embryonic cell of pedigree V5R.pppppaaa, male sensory rays, neuron, striated rootlet.
Identifier: WBbt:0004050
Synonyms: V5R.pppppaaa
Parent terms: is a post-embryonic cell; is a R1A; part of ray 1 right
